Set: Galabiosylceramide (d18:1/9Z-18:1)
Species: Homo sapiens
Database: Harmonizome dataset HMDB Metabolites of Enzymes
Link: http://www.hmdb.ca/metabolites/HMDB04832
Set type: metabolite
Association: protein-metabolite associations by manual literature curation
Measurement: association by literature curation

Genes (59):
ABCA7, ACER1, ACER2, ASAH1, ASAH2, ASAH2B, B3GALT5, B3GNT5, CD1A, CD1B, CD1C, CD1D, CD1E, CERS1, CERS5, CERT1, CPTP, ENPP7, GAL3ST1, GALC, GBA1, GBA2, GBGT1, GLA, GLTP,
GLTPD2, GM2A, GPAA1, KLRB1, LBP, NPC2, PIGA, PIGB, PIGC, PIGF, PIGG, PIGH, PIGK, PIGL, PIGM, PIGN, PIGO, PIGP, PIGQ, PIGS, PIGT, PIGU, PIGV, PIGW, PIGX,
PIGY, PIGZ, PLEKHA8, PLEKHA8P1, SMPD1, SMPD2, SMPD3, SMPD4, UGCG
